Organism: Rattus norvegicus
Source: Alliance of Genome Resources disease annotations
Evidence codes: IEA electronic annotation

Associated genes (1):
- Cfap206 (cilia and flagella associated protein 206): implicated via orthology, IEA based on CFAP206 (Hsa)

Disease: spermatogenic failure 102
A spermatogenic failure characterized by male infertility due to oligoasthenoteratozoospermia with sperm in reduced concentration that are immotile due to multiple morphologic abnormalities of the flagella, including absent, short, coiled, and irregular-caliber flagella that has material basis in homozygous mutation in the CFAP206 gene on chromosome 6q15.
Identifier: DOID:0070731
Synonyms: SPGF102
Parent terms: is a autosomal recessive disease; is a spermatogenic failure
